Disease: familial adenomatous polyposis 3
Species: Saccharomyces cerevisiae S288C
Database: Alliance of Genome Resources disease annotations
Description: A familial adenomatous polyposis that has material basis in homozygous or compound heterozygous mutation in the NTHL1 gene on chromosome 16p13.
Identifier: DOID:0080411
Synonyms: FAP3; NTHL1-DEFICIENCY TUMOR PREDISPOSITION SYNDROME; NTHL1-RELATED CONDITION; NTHL1-RELATED DISORDERS
Parent terms: is a familial adenomatous polyposis; is a autosomal recessive disease
Evidence codes: IEA electronic annotation

Associated genes (2):
- NTG2 (bifunctional N-glycosylase/AP lyase NTG2): implicated via orthology, IEA based on NTHL1 (Hsa)
- NTG1 (bifunctional N-glycosylase/AP lyase NTG1): implicated via orthology, IEA based on NTHL1 (Hsa)
